Transcription factor: PPARD (peroxisome proliferator activated receptor delta)
Species: Homo sapiens
Database: ChEA3 tissue library, breast
Content: genes co-expressed with the factor in samples of this tissue

Co-expressed genes (300):
MAP2K7, SYMPK, PTPN23, SAMD4B, MIER2, CAMTA2, KMT2B, HGS, ATN1, MAP1S, MCOLN1, PIP5K1C, PHRF1, SLC39A13, CIC, PKD1P6, TMEM259, LMF2, PPP1R12C, TJAP1, PLEKHM2, GRAMD1A, TYK2, ZNF865, ATP13A1,
ZSWIM4, ATF6B, MYO9B, NCOR2, RUSC2, ARHGEF1, RAB11FIP5, RHBDF2, ZMIZ2, TEAD3, SBNO2, PKD1, BICRA, FZR1, MIB2, CAPN15, KRABD3, MAP3K6, CAPN10, TCIRG1, LZTR1, STAT6, SPPL2B, MLXIP, PPP1R13L,
DCAF15, SCAF1, AHDC1, FHIP2B, PML, TMEM214, TUBGCP6, PPP1R18, FOXP4, MED15, APBA3, POLRMT, DENND2B, BAG6, MED25, DMWD, LIMK1, XAB2, SKI, NFIC, CC2D1B, SUPT5H, SIX5, ATP13A2, PPM1F,
SLC27A1, SH3GL1, PRRC2A, SF3A2, SCAMP4, RP11-1212A22.1, ARAP3, TRABD, LZTS2, TNK2, DLGAP4, MICAL1, NISCH, RAB11B, ANKRD11, TRMU, MAST2, TECPR1, GGA1, ZC3H3, ATG2A, PRR12, RP11-274B21.3, HECTD3, NCKAP5L,
SNAPC4, COL27A1, NEURL4, MAPK8IP3, FAAP100, TMEM184B, PPP2R5B, ABHD17A, MAU2, REXO1, PNPLA6, MED12, TESK1, LTBP4, CDC42EP1, TMEM86B, DVL1, PTDSS2, ARAP1, RP11-514P8.6, ABCC10, RTEL1-TNFRSF6B, CLASRP, TICAM1, EHBP1L1,
TSC2, SCAP, TTYH3, SLC25A22, EHMT2, ZYX, MGRN1, PI4KAP2, ABCA7, ZDHHC8, TNRC18, EPN1, PDLIM7, FKBP8, MINK1, CD151, HDAC10, INPP5E, STK25, KIFC3, ARHGEF18, HDAC7, TRMT1, NCLN, STRN4,
LENG8, WDTC1, CHERP, HSF1, LTBP3, PHF1, ZNF358, SORBS3, TBC1D17, FAM157A, INTS1, MIIP, DGKQ, CCHCR1, MAPK7, ARHGDIA, PCBP4, DHX34, SMTN, VARS1, HDAC6, SKIC2, ZC3H7B, CICP14, NPIPB3,
MAPKBP1, RING1, PLD3, BRD4, SLC12A4, BCAR1, BET1L, ADAMTS10, RPTOR, RRBP1, MAN2B1, ATXN2L, WIZ, CSNK1G2, ZDHHC1, CLCN7, PIDD1, BAHCC1, DMPK, P3H1, DNHD1, PLEC, CABIN1, LRCH4, SLC38A7,
SUN2, PHC2, TYMP, ACAP3, ACTN4, PLXNB3, CTIF, APBB1, ENG, LCAT, WDR81, FURIN, OBSCN, MBD3, AP2A2, ITPR3, C1orf159, DENND4B, IL4R, CHKB, SHFL, INTS11, SELENON, MAP3K10, CEP170B,
GSK3A, TAF1C, AKAP17A, NFKB2, MYH9, PLD2, TEPSIN, FASTK, FBXO46, TRIM56, TRIM47, ATAD3B, DOT1L, TNPO2, CYB5R3, FBXL12, ARHGEF17, RNH1, RPAP1, CLIP2, ARFGAP1, CRTC1, ZBTB47, INF2, EML3,
STAB1, RFNG, DCHS1, MAP3K11, GPSM1, FHOD1, MDFI, FHL3, C1RL, HSPG2, FRMD8, NFIX, ECE1, COL16A1, MVP, RRP7BP, AGAP9, RP11-384K6.6, RAB43, SRF, ZNF76, YJU2B, FRS3, GAS6, NUMBL,
PLEKHG2, MARK4, MGAT1, EVI5L, FBRSL1, USB1, RHOT2, TEKTIP1, PLEKHM1, MROH1, ANO8, TMEM255B, TAFAZZIN, CNKSR1, ZBTB17, PLEKHN1, CUL9, TBKBP1, IPO13, SZT2, ZNF142, SYVN1, PPAN-P2RY11, DNM2, COL18A1
